negative regulation of carbohydrate metabolic process
Homo sapiens, Harmonizome dataset GO Biological Process Annotations 2025

Any process that stops, prevents, or reduces the frequency, rate or extent of the chemical reactions and pathways involving carbohydrate. (Gene Ontology, GO_0045912)

Link: http://amigo.geneontology.org/amigo/term/GO:0045912
Set type: biological process
Association: gene-biological process associations from curated gene annotations
Measurement: association by literature curation

Genes (32):
- ACTN3 (actinin alpha 3)
- ADIPOQ (adiponectin, C1Q and collagen domain containing)
- AP2A1 (adaptor related protein complex 2 subunit alpha 1)
- C1QTNF12 (C1q and TNF related 12)
- C1QTNF3 (C1q and TNF related 3)
- CBFA2T3 (CBFA2/RUNX1 partner transcriptional co-repressor 3)
- CLTC (clathrin heavy chain)
- CRY1 (cryptochrome circadian regulator 1)
- EP300 (EP300 lysine acetyltransferase)
- ERFE (erythroferrone)
- FBP1 (fructose-bisphosphatase 1)
- FLCN (folliculin)
- GIT1 (GIT ArfGAP 1)
- GSK3A (glycogen synthase kinase 3 alpha)
- HDAC4 (histone deacetylase 4)
- INS (insulin)
- KAT2A (lysine acetyltransferase 2A)
- LOC102724428 (salt inducible kinase 1B (putative))
- MAP4K2 (mitogen-activated protein kinase kinase kinase kinase 2)
- MTCL2 (microtubule crosslinking factor 2)
- NCOR1 (nuclear receptor corepressor 1)
- NUPR1 (nuclear protein 1, transcriptional regulator)
- PGP (phosphoglycolate phosphatase)
- PLEK (pleckstrin)
- PPARA (peroxisome proliferator activated receptor alpha)
- SIRT6 (sirtuin 6)
- STK4 (serine/threonine kinase 4)
- TELO2 (telomere maintenance 2)
- TGFB1 (transforming growth factor beta 1)
- TIGAR (TP53 induced glycolysis regulatory phosphatase)
- TRIM63 (tripartite motif containing 63)
- USP7 (ubiquitin specific peptidase 7)
